ACTR10 (Homo sapiens): relations recorded in curated interaction databases

ACTR10 interacts with AATK (IntAct/BioGRID) [PMID 35384245]; ABRA (BioGRID) [PMID 33961781]; ACTA1 (HPRD) [PMID 12857853]; ACTB (IntAct/BioGRID) [PMID 26496610, 35271311]; ACTBL2 (IntAct/BioGRID) [PMID 28514442, 33961781]; ACTC1 (BioGRID) [PMID 30890647]; ACTG1 (BioGRID) [PMID 35271311]; ACTR1A (IntAct/BioGRID) [PMID 12857853, 20360068, 22863883, 26344197, 33961781, 34079125]; ACTR1B (IntAct/BioGRID) [PMID 22863883, 26186194, 26344197, 28514442, 33961781]; AKR7A2 (BioGRID) [PMID 33961781]; BAP1 (BioGRID) [PMID 35446349]; BCL7C (IntAct/BioGRID) [PMID 28514442]; BMERB1 (IntAct/BioGRID) [PMID 28514442, 33961781]; CA10 (BioGRID) [PMID 26186194]; CAPZA1 (BioGRID) [PMID 33961781]; CAPZA2 (IntAct/BioGRID) [PMID 26186194, 28514442, 33961781]; CAPZB (BioGRID) [PMID 33961781, 35271311]; CCDC120 (IntAct/BioGRID) [PMID 28514442]; CCL4 (BioGRID) [PMID 33961781]; CCL4L1 (BioGRID) [PMID 33961781]; CCL4L2 (BioGRID) [PMID 33961781]; CLIP1 (BioGRID) [PMID 35271311]; CSPP1 (IntAct/BioGRID) [PMID 26186194, 28514442]; CXCL14 (BioGRID) [PMID 33961781]; DCTN1 (IntAct/BioGRID) [PMID 26638075, 27173435, 28514442, 33961781, 34079125].
ACTR10 interacts with DCTN2 (IntAct/BioGRID) [PMID 22863883, 26186194, 27173435, 28514442, 33961781, 35271311]; DCTN3 (BioGRID) [PMID 22863883]; DCTN4 (IntAct/BioGRID) [PMID 22863883, 22939629, 26344197, 28718761, 32296183]; DCTN5 (BioGRID) [PMID 33961781]; DCTN6 (IntAct/BioGRID) [PMID 28514442, 33961781]; DEFB127 (IntAct/BioGRID) [PMID 28514442, 33961781]; DUSP13A (BioGRID) [PMID 27432908]; DUSP13B (BioGRID) [PMID 27432908]; DYNC1I1 (BioGRID) [PMID 28718761]; DYNC1I2 (BioGRID) [PMID 28718761, 35271311]; DYNC1LI1 (BioGRID) [PMID 35271311]; DYNLL1 (BioGRID) [PMID 35271311]; EZR (IntAct/BioGRID) [PMID 29568061]; GPS2 (IntAct/BioGRID) [PMID 26186194, 28514442, 33961781]; GSN (BioGRID) [PMID 33961781]; HOMEZ (BioGRID) [PMID 32296183]; IMMP2L (IntAct/BioGRID) [PMID 31617661]; INAVA (IntAct/BioGRID) [PMID 28514442, 33961781]; KIF11 (IntAct/BioGRID) [PMID 26496610]; KLC3 (BioGRID) [PMID 33961781]; KLHL2 (IntAct/BioGRID) [PMID 28514442, 33961781]; KRT31 (IntAct/BioGRID) [PMID 32296183]; LMNB1 (BioGRID) [PMID 22863883]; LRRFIP1 (BioGRID) [PMID 35831314]; MAPK8IP3 (IntAct/BioGRID) [PMID 28514442, 33961781].
ACTR10 interacts with MAPRE1 (BioGRID) [PMID 35271311]; MED22 (BioGRID) [PMID 33961781]; MIS18A (IntAct/BioGRID) [PMID 28514442, 33961781]; MMS19 (BioGRID) [PMID 35831314]; MYO19 (IntAct/BioGRID) [PMID 26496610]; N4BP2L1 (BioGRID) [PMID 33961781]; NAGK (IntAct/BioGRID) [PMID 25416956]; NEXN (IntAct/BioGRID) [PMID 28514442, 33961781]; NGEF (IntAct/BioGRID) [PMID 28514442, 33961781]; NIN (BioGRID) [PMID 28718761]; NINL (BioGRID) [PMID 26485645]; ORC6 (BioGRID) [PMID 26186194]; PDGFD (IntAct/BioGRID) [PMID 28514442, 33961781]; PRKN (BioGRID) [PMID 35256949]; RAB11A (BioGRID) [PMID 34079125]; RAB7A (BioGRID) [PMID 34432599]; RABEP1 (BioGRID) [PMID 22863883]; RHOC (IntAct/BioGRID) [PMID 28514442, 33961781]; RIC8A (IntAct/BioGRID) [PMID 28514442]; RNF181 (BioGRID) [PMID 29511261]; RPS19BP1 (IntAct/BioGRID) [PMID 28514442, 33961781]; RPS6KA2 (BioGRID) [PMID 33961781]; RXFP4 (IntAct/BioGRID) [PMID 28298427]; SEPTIN14 (BioGRID) [PMID 33961781]; SLC13A1 (BioGRID) [PMID 18407958].
ACTR10 interacts with SOX2 (BioGRID) [PMID 34732716]; SPMIP6 (BioGRID) [PMID 26186194]; TP53 (IntAct) [PMID 20227041]; TRIM67 (BioGRID) [PMID 36215168]; TUBB4B (BioGRID) [PMID 35271311]; TWF1 (IntAct/BioGRID) [PMID 20360068, 32707033]; UQCRH (IntAct/BioGRID) [PMID 28514442, 33961781]; ZRANB1 (BioGRID) [PMID 35944360].